Organism: Mus musculus
Source: Enrichr library MGI Mammalian Phenotype Level 4 2024
Set type: genes associated with a phenotype
Resource: http://www.informatics.jax.org/

Genes (20):
Asb4, Jak1, B4galt1, Fras1, Foxc2, Cfh, Myo9a, Pdgfb, Lepr, Col4a1, Was, Fgl2, Grk6, Rhpn1, Dusp22, Ank1, Rrm2b, Arhgdia, Clu, Nfe2l2

Gene set: Abnormal Glomerular Mesangium Morphology MP:0011339
